Organism: Homo sapiens
Source: Enrichr library Jensen COMPARTMENTS
Set type: proteins located in a subcellular compartment
Resource: http://compartments.jensenlab.org/

Genes (9):
KXD1 BCAS4 BLOC1S6 BLOC1S2 BLOC1S4 BLOC1S1 SNAPIN BLOC1S5 BLOC1S3

Gene set: BLOC-1 complex
